# pyridoxal 5'-phosphate salvage

Organism: Candida tropicalis MYA-3404
Source: Gene Ontology annotations
Aspect: biological process
Evidence codes: IEA electronic annotation

Any process that generates pyridoxal 5'-phosphate, the active form of vitamin B6, from derivatives of it without de novo synthesis.

Genes annotated directly (2):
- BUD16 (putative pyridoxal kinase): acts upstream of or within, IEA
- CTRG_02862 (putative pyridoxal kinase): acts upstream of or within, IEA

Identifier: GO:0009443
Synonyms: pyridoxal 5' phosphate salvage
Parent terms: is a pyridoxal 5'-phosphate biosynthetic process; is a metabolic compound salvage
